GOBP_REGULATION_OF_TOLL_LIKE_RECEPTOR_4_SIGNALING_PATHWAY
Mus musculus, MSigDB 2026.2.Mm, GO biological process

regulation of toll-like receptor 4 signaling pathway

Exact source: GO:0034143

Members (33):
Trim32, Trem2, Tirap, Sqstm1, Rab7b, Myd88, Lyn, Dab2ip, F2rl1, Cd14, Tax1bp1, Mfhas1, Ifi35, Pik3r1, Wdfy1, Acod1, Peli1, Ltf, Tlr4, Arf6, Hmgb1, Lbp, Appl1, Cav1, Ptpn22,
Nr1h3, Cd36, Appl2, Ticam2, Ninj1, Nr1d1, Znrf1, Bpifb1
